Organism: Homo sapiens
Source: CellMarker 2.0
Tissue: Colorectum
Condition: Colorectal Cancer

Marker genes (6):
- KRT20 (keratin 20): experiment (PMID 33479506)
- CA2 (carbonic anhydrase 2): experiment (PMID 33479506)
- CA1 (carbonic anhydrase 1): experiment (PMID 33479506)
- EPHX2 (epoxide hydrolase 2): experiment (PMID 33479506)
- MEP1A (meprin A subunit alpha): experiment (PMID 33479506)
- FABP1 (fatty acid binding protein 1): experiment (PMID 33479506)

Cell type: Enterocyte, Colorectum, Colorectal Cancer
Cell Ontology: CL:0000584
Papers: High expression of ACE2 and TMPRSS2 and clinical characteristics of COVID-19 in colorectal cancer patients. NPJ precision oncology 2021 (PMID 33479506)
